Set: PMC10274772-media-2.xlsx-TFAP2A Motif In promoters-TFAP2A Target Genes With TFAP2A Motif In Their Promoter Region N 64 TFAP2A
Species: Homo sapiens
Database: Enrichr library Rummagene transcription factors
Study: PMC10274772
Set type: gene sets mined from supplementary tables of open-access papers
Resource: https://rummagene.com/

Genes (66):
PLA2G4D, SPRR1A, RPL35A, XDH, HR, SACK1B, DSC1, MMRN2, CALB2, GSDMA, DSG1, SPRR1B, NIPAL4, KRT6B, HRNR, RNF222, CYP4F22, MYO5A, SPRR2E, NOTCH3, SPRR2F, TP53I11, SPRR2A, MPHOSPH6, SPRR2G,
EPN3, B4GALNT3, QPCT, FERMT1, SACK1C, PGD, NQO1, KIRREL1, CRISPLD2, SPRR2D, PLA2G3, GOLGA7B, CXCR1, BRI3BP, CLMP, PAICS, SPRY4, CRABP2, LYPD3, TGM1, PTPRZ1, KRTDAP, SACK1G, S100A8, CYP1A1,
KRT16, TUBB2A, PRR9, ZNF750, RRAD, S100A9, SPRR2B, KRT6C, ABCA12, PKP1, KRT6A, LRP8, HAS3, SPRR4, CNTN1, IVL
